autosomal recessive hypophosphatemic rickets
Homo sapiens, Rat Genome Database disease ontology annotations

A rickets that has material basis in autosomal recessive inheritance mutation in the DMP1 gene and is characterized by hypophosphatemia, rickets and/or osteomalacia and slow growth.

Identifier: DOID:0050949
Synonyms: DMP1-RELATED CONDITION; recessive hypophosphatemic rickets
Parent terms: is a autosomal recessive disease; is a Familial Hypophosphatemic Rickets
Child terms with annotated genes: Hypophosphatemic Rickets, Autosomal Recessive, 2 (1); Hypophosphatemic Rickets, Autosomal Recessive, 1 (1)
Evidence codes: ISS sequence or structural similarity

Genes annotated directly (1):
- DMP1 (dentin matrix acidic phosphoprotein 1): ISS from MouseDO

Further genes annotated to more specific terms (1):
- ENPP1 (ectonucleotide pyrophosphatase/phosphodiesterase 1)
